Organism: Mus musculus
Source: Gene Ontology annotations
Aspect: biological process
Evidence codes: IDA direct assay; IGI genetic interaction; IMP mutant phenotype

Genes annotated directly (5):
- Nanog (Nanog homeobox): acts upstream of or within, IDA (negatively regulates cell fate commitment) PMID:16801560; IGI with Smad1 (negatively regulates cell fate commitment) PMID:16801560
- Nkx6-2 (NK6 homeobox 2): acts upstream of or within, IMP (negatively regulates cell fate commitment) PMID:11567614
- Spdef (SAM pointed domain containing ets transcription factor): acts upstream of or within, IMP (negatively regulates cell fate commitment) PMID:19759516
- Sostdc1 (sclerostin domain containing 1): acts upstream of or within, IMP (negatively regulates cell fate commitment) PMID:22509524
- Glis1 (GLIS family zinc finger 1): involved in, IMP PMID:30544251

Further genes annotated to more specific terms (14):
- Casz1 (castor zinc finger 1)
- Cd69 (CD69 antigen)
- Dkk1 (dickkopf WNT signaling pathway inhibitor 1)
- Fzd7 (frizzled class receptor 7)
- Gfi1 (growth factor independent 1 transcription repressor)
- Hes1 (hes family bHLH transcription factor 1)
- Jak3 (Janus kinase 3)
- Lgals1 (lectin, galactose binding, soluble 1)
- Loxl3 (lysyl oxidase-like 3)
- Mesp1 (mesoderm posterior 1)
- Sfrp2 (secreted frizzled-related protein 2)
- Stat5a (signal transducer and activator of transcription 5A)
- Tbx21 (T-box 21)
- Tnfsf18 (tumor necrosis factor (ligand) superfamily, member 18)

GO term: negative regulation of cell fate commitment
Any process that stops, prevents or reduces the frequency or rate of cell fate commitment. Cell fate commitment is the commitment of cells to specific cell fates and their capacity to differentiate into particular kinds of cells. Positional information is established through protein signals that emanate from a localized source within a cell (the initial one-cell zygote) or within a developmental field.
Identifier: GO:0010454
Parent terms: is a regulation of cell fate commitment; is a negative regulation of cell differentiation
Regulates: negatively regulates cell fate commitment
Child terms with annotated genes: negative regulation of cell fate specification (6); negative regulation of retinal cone cell fate commitment (1); negative regulation of cell fate determination (1); negative regulation of T-helper 17 cell lineage commitment (7)
